Organism: Homo sapiens
Source: miEAA, GO Annotations indirect mature

microRNAs (45):
- hsa-miR-107
- hsa-miR-10a-5p
- hsa-miR-1229-3p
- hsa-miR-1285-5p
- hsa-miR-130a-3p
- hsa-miR-130b-3p
- hsa-miR-132-3p
- hsa-miR-138-1-3p
- hsa-miR-140-3p
- hsa-miR-153-5p
- hsa-miR-155-5p
- hsa-miR-16-5p
- hsa-miR-197-3p
- hsa-miR-19b-3p
- hsa-miR-212-3p
- hsa-miR-216a-5p
- hsa-miR-218-5p
- hsa-miR-29b-1-5p
- hsa-miR-301a-3p
- hsa-miR-301b-3p
- hsa-miR-302c-5p
- hsa-miR-30a-3p
- hsa-miR-30d-3p
- hsa-miR-30e-3p
- hsa-miR-3666
- hsa-miR-423-3p
- hsa-miR-4267
- hsa-miR-4295
- hsa-miR-431-5p
- hsa-miR-454-3p
- hsa-miR-4709-5p
- hsa-miR-500a-3p
- hsa-miR-504-5p
- hsa-miR-552-5p
- hsa-miR-577
- hsa-miR-6511a-3p
- hsa-miR-6511b-3p
- hsa-miR-6732-3p
- hsa-miR-676-5p
- hsa-miR-6784-3p
- hsa-miR-6832-3p
- hsa-miR-6862-3p
- hsa-miR-6882-5p
- hsa-miR-7977
- hsa-miR-92a-3p

microRNA set: regulation of fibroblast apoptotic process (GO:2000269)
